Transcription factor: JUN (Jun proto-oncogene, AP-1 transcription factor subunit) (part 7 of 11)
Species: Homo sapiens
Database: UniBind robust binding sites
Method: ChIP-seq peaks with a well-placed motif match, within 1000 bases of a transcription start site; from most of the collection's experiments

Genes with a site, most supported first, continued:
PPP6R2, TYMP, TSEN2, RFTN1, PLCL2, SATB1, ZNF385D-AS2, RBMS3-AS3, CRTAP, AC112211.1, PLCD1, ACVR2B, ACVR2B-AS1, EEF1GP3, ENSG00000230084, CDHR4, TRAIP, TMEM115, HEMK1, IQCF1, DUSP7, NT5DC2, TKT, WNT5A, ACOX2,
CFAP20DC, ENSG00000243295, UBA3, LINC00877, ST3GAL6, AC091212.1, MIR3921, TMEM30CP, DUBR, ZBED2, ADPRH, ENSG00000272967, ENSG00000288667, NDUFB4, DAGARR, ENSG00000229048, MIR7976, ASTE1, NEK11, ENSG00000250129, RYK, CEP63, ANAPC13, LOC105374134, PLSCR1,
AC108751.4, EIF2A, ENSG00000239443, VEPH1, MECOM, GPR160, AC026316.2, FNDC3B, TNFSF10, LINC00501, GNB4, MIR1224, LPP-AS2, GMNC, FGF12, LOC102724877, ENSG00000226435, ENSG00000291192, PCGF3-AS1, SPON2, FAM53A, MSX1, WFS1, PSAPL1, GMPSP1,
BST1, AC104656.1, ENSG00000248343, ADGRA3, SOD3, ENSG00000286212, TLR1, COMMD8, LOC107986277, RPL21P52, EXOC1-AS1, SPMAP2L, HOPX, RPS23P3, UGT2B15, CXCL5, ENSG00000287037, ENSG00000289586, ENSG00000248117, TMEM150C, ENSG00000249049, BANK1, ENSG00000224207, LEF1-AS1, EGF,
MYOZ2, AC115622.1, PCDH10, PCDH10-DT, INPP4B, LSM6, LINC02273, FGG, MTND2P33, FAM218A, AC093849.3, ENSG00000177822, DCTD, LOC112268472, ENSG00000271538, SDHA, CCDC127, ENSG00000286001, ENSG00000288549, ENSG00000249116, RPS23P5, MTMR12, WDR70, EGFLAM-AS2, MIR3650,
LINC00604, GHR, ENSG00000286656, ENSG00000289206, C5orf34, AC114956.1, AC034238.2, PLPP1, AC008786.1, PLK2, LINC03122, NLN, SGTB, ENSG00000249352, ARHGEF28, F2RL1, ENSG00000289924, SERINC5, ENSG00000288741, RASA1, ENSG00000250156, GLRX, MIR583HG, EPB41L4A, PPIC,
PRRC1, ISOC1, P4HA2-AS1, KIF3A, KLHL3, LRRTM2, HBEGF, PCDH12, RPL35AP17, ENSG00000239602, AFAP1L1, PDGFRB, ARSI, IRGM, NIPAL4, ENSG00000285868, PTTG1, LINC01484, DRD1, KIAA1191, MIR4281, UNC5A, MAPK9, ENSG00000280161, FOXF2,
MIR6720, BPHL, TUBB2B, FAM50B, F13A1, AL158817.1, ENSG00000238221, AL022726.1, H1-1, H3C3, H3C7, POM121L2, H2BC13, H2AC13, ENSG00000217862, ZSCAN16, NRM, MCCD1, C2-AS1, TNXB, PSMB8-AS1, PSMB8, B3GALT4, DAXX, LINC01016,
SPDEF, ENSG00000231150, FOXP4, RUNX2, MIR4282, ENSG00000229862, FILIP1, PGM3, RWDD2A, CRYBG1, AL356859.1, BEND3, ENSG00000226440, ENSG00000281613, DCBLD1, ASF1A, ENSG00000219784, RNF217, ENSG00000286299, SAMD3, MED23, ENPP3, LOC100421775, ENSG00000220378, MAP3K5,
ENSG00000230533, RNA5SP221, RNU7-3P, NUP43, CCDC170, ESR1, TIAM2, MIR3918, ENSG00000286805, Z97205.2, ENSG00000216624, AL109924.4, AC093627.1, PDGFA, PRKAR1B-AS1, INTS1, TTYH3, AMZ1, AC073316.1, SDK1, SCIN, ARL4A, AGMO, AC073333.1, LOC105375170,
AC010082.1, TWIST1, AC003986.3, AC002480.2, HOXA10, HOXA11, HOXA11-AS, ENSG00000273961, PLEKHA8, ENSG00000223419, AC004691.1, FLJ20712, SFRP4, ENSG00000225992, LINC01450, DBNL, ENSG00000288746, LOC730338, AC020743.2, SUMF2, ENSG00000282381, TYW1, ENSG00000225969, GTF2IRD1, PHTF2,
TMEM60, SEMA3E, ABCB4, CDK14, LRRD1, CALCR, COL1A2, TMEM130, CLDN15, MIR4467, ENSG00000224415, ENSG00000225935, HRAT17, AC006159.1, CAPZA2, ENSG00000275054, GPR37, ENSG00000228700, ENSG00000242162, ENSG00000278055, AC008264.2, AKR1B10, AKR1B15, KIAA1549, TBXAS1,
KDM7A, KDM7A-DT, DENND2A, TRBV27, RNY4, AC073314.1, LINC01003, AC099552.5, ENSG00000289418, ARHGEF10, GS1-24F4.2, XKR5, TDH-AS1, DEFB135, C8orf48, NAT1, LOC100128993, AC068880.3, FHIP2B, BMP1, ENSG00000248235, PNMA2, ADRA1A, TRIM35, AC124067.4,
ENSG00000233170, ZMAT4, SFRP1, ENSG00000271938, ENSG00000289603, ENSG00000287959, SNAI2, ENSG00000288761, SNTG1, SNORA1B, TOX-DT, TOX, AC113143.3, ENSG00000253173, LACTB2-AS1, AC111149.1, CRISPLD1, IL7, ENSG00000285744, HEY1, LOC101927040, ENSG00000276418, AC009812.1, ENSG00000253677, FABP4,
AC011773.1, ATP6V0D2, AC010834.1, DPY19L4, FBXO43, RPS20P23, LOC101927245, LRP12, KCNV1, SAMD12, ENSG00000281641, CCN3, ENSG00000244642, ENSG00000250727, RNU4-25P, ENSG00000278275, ENSG00000253720, MIR151A, ENSG00000280035, PTP4A3, LYNX1, LYNX1-SLURP2, LOC100310756, RECQL4, LRRC14,
DOCK8, SPATA6L, MTCO1P11, ENSG00000289185, AL450003.1, CNTLN, HACD4, ENSG00000277653, ENSG00000287551, PTENP1, PTENP1-AS, RECK, ALDH1B1, RNA5SP283, LINC01410, AL512625.3, LOC124902178, GOLM1, TUT7, MIRLET7F1, MIRLET7A1, TDRD7, AL512590.3, ANP32B, ANKS6,
GALNT12, LOC124902229, ZNF462, ENSG00000226825, RNU6-1039P, PTGR1, RN7SL430P, ZNF618, ATP6V1G1, DAB2IP, RPL12, LOC102723566, PKN3, ENDOG, LAMC3, TSC1, MIR548AW, OLFM1, CAMSAP1, NACC2, CARD9, ENSG00000289701, ENSG00000273066, TPRN, NELFB,
CD99, SHROOM2, ADGRG2, CNKSR2, LOC124905258, DMD, ZNF630, AC244636.3, HDAC6, PCSK1N, PQBP1, TIMM17B, RNU6-722P, PRAF2, ZXDA, RNU6-394P, EFNB1, MED12, PIN4, NAP1L2, ENSG00000277922, AL035427.2, TCEAL3, SLC25A53, TMEM164,
PGRMC1, RPL39, LOC107985694, ENSG00000179101, MEMO1P4, LINC00629, RTL8B, GABRE, TAFAZZIN, GAB3, NLGN4Y, MTND2P28, MTND1P23, RNF223, MXRA8, MRPL20-AS1, FAAP20, LOC124903824, PANK4, PRXL2B, MEGF6, SMIM1, LINC01345, ENSG00000233304, GPR153,
HES2, ENSG00000270330, EXOSC10, ENSG00000230337, ENSG00000238199, RPL22P3, LINC01772, MFAP2, RCC2-AS1, RCC2, MRTO4, EMC1, FAM43B, AL031005.2, ENSG00000236936, TEX46, H3P1, RUNX3, ENSG00000259984, UBXN11, AL353622.2, RAB42, ZBTB8A, AK2, A3GALT2,
TMEM35B, ENSG00000284773, AGO4, EPHA10, HPCAL4, ZNF691, ZNF691-DT, CFAP144, ARTN, RNU6-369P, RNU5E-6P, PTCH2, ENSG00000232467, LINC00853, ENSG00000225506, LINC01562, TTC22, PATJ, ENSG00000271200, RNU6-1177P, ENSG00000286429, LEPR, C1orf141, LHX8, MGC27382,
LINC01781, RPL10AP4, DNASE2B, LINC01555, CLCA4, GBP1, ENSG00000225446, SNORD21, ENSG00000226822, ENSG00000235045, MAGI3, IGSF3, ENSG00000290999, EMBP1, AL592494.2, NBPF15, ITGA10, MTMR11, ANXA9, TIPE2, CGN, S100A1, S100A13, AL513523.4, DENND4B,
ENSG00000289935, RNU6-239P, ENSG00000278694, FLAD1, MUC1, HCN3, SCARNA4, LOC124904441, NECTIN4, USP21, CFAP126, ENSG00000288670, RNU6-481P, AL831711.1, SH2D1B, TADA1, ENSG00000272205, MPZL1, NTMT2, ENSG00000231424, C1orf105, ENSG00000229407, ENSG00000228918, LINC01686, SMG7-AS1,
COLGALT2, C1orf21, C1orf21-DT, PLA2G4A, ENSG00000287989, INAVA, RNU6-501P, BTG2, RBBP5, IL19, C1orf116, C4BPB, PLXNA2, LOC124904503, ENSG00000282718, GPATCH2, SPATA17, RAB3GAP2, MARK1, ENSG00000221571, LOC124900455, LOC124904522, LOC101927143, ENSG00000289962, ENSG00000213032,
RAB4A, RAB4A-AS1, AGT, RPL23AP23, ENSG00000235371, EDARADD, HEATR1, FH, SDCCAG8, CEP170, TFB2M, CNST, ENSG00000270427, ENSG00000201581, MIR3155A, MIR3155B, ENSG00000289934, AL390294.1, USP6NL-AS1, PROSER2, UPF2, NMT2, SLC39A12-AS1, MIR1915HG, ENSG00000277563,
LRRC37A6P, RN7SKP132, LOC124902571, DNM1P17, ENSG00000286694, ENSG00000233825, ITGB1, ENSG00000226412, FZD8, LINC02633, ENSG00000223910, GLUD1P2, ZNF488, OGDHL, PRKG1, AC069079.1, ENSG00000227121, ENSG00000289834, RNU6-543P, ENSG00000224412, ENSG00000235645, ADAMTS14, CFAP70, GRID1, BMPR1A,
AC067750.1, ADIRF, CYP26A1, ENSG00000232805, FFAR4, PLCE1, LCOR, ANKRD2, SFRP5, PYROXD2, NANOGP6, ENSG00000231188, ARMH3, ACTR1A, AS3MT, MIR1307, NEURL1-AS1, SH3PXD2A, CFAP58, ACSL5, LINC00867, RNU6-728P, LINC02641, AL357127.1, ENSG00000231138,
ENSG00000224758, RASSF7, LMNTD2, FAM86GP, OR51D1, AC104389.2, ENSG00000236248, OR51Q1, TRIM6-TRIM34, RRP8, ILK, AC091564.2, ENSG00000285338, OR6A2, ZNF214, NLRP14, LOC101928008, MIR6124, LINC00958, ENSG00000240454, PIK3C2A, NCR3LG1, AC124798.2, KCNJ11, PCNAP4,
SVIP, AC006299.1, PAX6, LOC124902847, KIAA1549L, ENSG00000220204, SLC1A2-AS1, C11orf96, EXT2, CD82, TP53I11, AC068385.1, SLC43A1, OR5A2, OR10Y1P, AP000640.1, MS4A6E, TMEM109-DT, TMEM223, NUDT22, SLC22A11, EHD1, GPHA2, BATF2, ENSG00000270775,
TIGD3, ENSG00000289231, CST6, PACS1, AP006287.2, CNIH2, ENSG00000245156, AP001107.2, CORO1B, AP003555.1, DNAJB13, AP001372.1, AP001972.2, LRRC32, ANKRD42-DT, PRSS23, ENSG00000254794, ENSG00000279696, MIR1260B, ENSG00000289383, CWF19L2, POU2AF3, LINC02762, PCSK7, RNF214,
TMPRSS13, TMPRSS4, CD3D, MCAM, VSIG10L2, LINC02730, VPS26B, NCAPD3, ENSG00000255327, FOXM1, RHNO1, RNU6-174P, NOP2, KLRG1, LINC02367, ENSG00000214826, LOC374443, LOC105369728, ENSG00000291107, YBX3, FAM234B, LINC01559, GRIN2B, AC073651.1, CMAS,
FAM133GP, ENSG00000256640, PTHLH, AC012150.2, ENSG00000270926, AC016957.2, AC048344.4, ENSG00000289229, PCED1B-AS1, LOC124900322, AC004241.4, TMEM106C, ENSG00000279840, DRC2, RPL32P27, AC125611.3, LINC02395, ENSG00000257137, LINC00592, KRT7, KRT78, HOXC5, LINC02381, ENSG00000258086, OR10AE3P,
SUOX, AC034102.8, AC034102.7, SLC39A5, HSD17B6, PRIM1, SLC26A10P, DPY19L2, AC020611.2, AC078962.1, IL26, RNU4-65P, THAP2, PPP1R12A, PPP1R12A-AS1, AC010201.3, CRADD, LOC100287148, UTP20, RNU7-94P, ENSG00000258072, SELPLG, UNG, OAS1, LINC01234,
AC009803.2, MIR620, AC125603.3, AC069234.2, MPHOSPH9, SNRNP35, AC068790.3, ENSG00000279087, RNU6-927P, AACS, TMEM132B, ENSG00000256151, AC138466.3, MIPEP, PCOTH, LOC101927375, PSPC1P2, AL159978.1, CDX2, PAN3, ENSG00000261485, ENSG00000225039, SUPT20H, COG6, ENSG00000229473,
LINC00563, TRIM13, MIR3613, ENSG00000279677, AL160254.1, KLF12, ACOD1, GPC6, SOX21, FARP1, ENSG00000260992, CLYBL, POGLUT2, BIVM-ERCC5, AL138701.2, AL359436.1, ENSG00000238344, KLHL33, LOC101929718, TRAV8-4, TRD-AS1, ENSG00000258457, SLC7A8, RNU6-1138P, AL136419.3,
PSME1, AL139023.1, G2E3-AS1, NPAS3, ENSG00000258897, RPL23AP8, LINC00609, SFTA3, PAX9, ENSG00000258998, RNU6-189P, NID2, TXNDC16, GPR137C, AL365295.1, LGALS3, ATG14, LINC00520, SIX1, PRKCH-AS1, SPTB, PLEK2, PCNX1, AC004825.2, MIR7843,
DPF3, AC005225.2, MIDEAS-AS1, ABCD4, ESRRB, ENSG00000258552, NRXN3, ENSG00000258675, FLRT2, AL162171.1, ZC3H14, LINC02321, DGLUCY, IFI27L2, SERPINA6, SYNE3-AS1, C14orf132, LINC01550, LINC00523, LOC124903420, ENSG00000288610, AL132712.2, MIR211, AVEN, RPLP0P10,
DLL4, AC020661.4, ENSG00000259838, MIR626, TUBGCP4, ZSCAN29, PDIA3, CATSPER2P1, ELL3, WDR76, SORD2P, ENSG00000235390, DNAAF4, DNAAF4-CCPG1, MNS1, AC084781.1, ENSG00000259564, FBXL22, MIR422A, RBPMS2, SLC51B, AC011939.3, MEGF11, ENSG00000259347, FEM1B,
ENSG00000260657, PAQR5, CT62, ENSG00000260173, LOXL1, SCAMP5, ENSG00000275645, ENSG00000246877, ENSG00000290666, CHRNB4, ST20-MTHFS, ENSG00000288604, RPS17, ENSG00000278013, ENSG00000284803, TM6SF1, ENSG00000254779, LOC105370947, WDR73, AC021739.2, U7, ENSG00000258741, LINC02251, AC118658.1, TTC23-AS1,
ENSG00000259755, LINC02348, PGAP6, RPL23AP5, PRR35, RHOT2, MSLN, TSR3, GNPTG, PKD1, MIR3180-5, AC009065.7, ELOB, AC092117.1, AJ003147.1, MEFV, TFAP4, GLIS2-AS1, VASN, ENSG00000280153, ENSG00000262703, AC130650.2, AC009152.6, AC130456.4, SCNN1G,
LINC02175, ATP2A1-AS1, AC109460.4, ENSG00000289181, ENSG00000279789, TBC1D10B, ZNF768, ENSG00000278922, PRSS36, PYCARD-AS1, RNA5SP410, LINC02192, CNEP1R1, LOC124900375, LINC02168, CCDC102A, RNU6-20P, SPMIP8, RNU6-269P, AC010542.4, TRADD, FBXL8, E2F4, FHOD1, LRRC36,
NRN1L, DPEP2, LOC100420066, NQO1-AS1, PHLPP2, AC009097.4, AC099508.1, ENSG00000287194, ENSG00000278862, LOC112268165, BCO1, MIR4720, MIR7854, ENSG00000279841, AC092142.2, LOC101928417, ENSG00000288554, HSDL1, DNAAF1, ENSG00000261471, USP10, ZCCHC14-DT, AC138512.1, CYBA, ENSG00000224888,
CBFA2T3, CDH15, ENSG00000287351, RNU6-430P, CMPK1P2, AC087392.5, ATP2A3, MYBBP1A, CAMTA2, DHX33, ENSG00000262099, SPICP3, TMEM102, CHD3, LINC00324, HS3ST3A1, ADORA2B, CENPV, PLD6, ENSG00000273948, ENSG00000274836, LOC102724624, ENSG00000227078, ENSG00000233098, AC015917.2,
TLCD1, AC010761.6, AC010761.2, AC010761.5, CPD, RAB11FIP4, RHBDL3, TMEM98, CCL7, CCL8, RAD51D, SLFN11, SLFN13, ENSG00000271013, CISD3, ENSG00000265428, KRTAP4-9, KRT17, RNA5SP442, FKBP10, KAT2A, ENSG00000267765, WNK4, AOC2, CD300LG,
ENSG00000261514, ATXN7L3, ATXN7L3-AS1, FAM171A2, AC005180.2, ITGB3, ENSG00000259753, ENSG00000228782, ENSG00000291120, LRRC46, MRPL10, AC018521.7, AC006487.2, AC027801.4, PDK2, AC006141.1, SEPTIN7P12, LINC02875, AC005828.4, ENSG00000265031, POLG2, SMURF2, ENSG00000272006, AXIN2, CEP112,
FAM20A, RNF157-AS1, ENSG00000280122, ENSG00000279572, AC022966.2, C1QTNF1, TBC1D16, NPTX1, SIRT7, CENPX, AC129510.1, AC129510.2, TEX19, ENSG00000262898, ENSG00000279143, MIR8078, ROCK1P1, AP000915.1, LINC01925, AP001178.3, IGLJCOR18, EPB41L3, CEP76, MIR4526, ROCK1,
AC027449.1, ENSG00000266296, CCDC178, ME2, ENSG00000267486, RNU6-567P, SOCS6, LINC02582, LINC01893, ZNF516-AS1, MBP, GRIN3B, ENSG00000248015, ADAT3, SCAMP4, ENSG00000105694, APBA3, ENSG00000267980, TUBB4A, CD70, RPL7P50, CLEC4GP1, ANGPTL4, ENSG00000267332, ENSG00000196605,
UBL5, DOCK6, ZNF700, ENSG00000267179, ZNF763, ZNF20, ZNF442, PRDX2, THSD8, NFIX, ENSG00000141858, DDX39A, UCA1, CLEC4OP, ENSG00000267517, AC008764.7, PIK3R2, ENSG00000268173, FKBP8, LINC00664, ENSG00000269107, ENSG00000283201, NUDT19, ENSG00000267475, AC008805.2,
ENSG00000267714, ZNF792, GRAMD1A, ENSG00000269303, IGFLR1, POLR2I, ENSG00000279504, ENSG00000267142, ZNF829, ZNF568, ZNF607, ENSG00000267552, ZNF573, ENSG00000267422, YIF1B, GGN, FBXO17, PLEKHG2, POU2F2, ENSG00000254887, ZNF526, ZNF221, APOC1P1, CLASRP, EXOC3L2,
FBXO46, SIX5, IGFL2-AS1, STRN4, FKRP, INAFM1, C5AR2, DHX34, ENSG00000288827, ODAD1, SACK1E, SEC1P, CGB2, TRPM4, TEAD2, COX6CP7, ENSG00000268518, ENSG00000267905, CEACAM18, ZNF649, ZNF321P, ZNF160, ENSG00000228323, ENSG00000249189, GP6,
ZNF784, RNF225, ZNF132, ENSG00000269473, TMEM18-DT, ENSG00000232057, RPS7, LOC124907726, ENSG00000244310, CPSF3, RNU4-73P, LOC101929691, ENSG00000290030, MSGN1, MATN3, SLC35F6, AC013403.2, SLC5A6, ATRAID, AC104695.4, LINC00486, LOC100271832, CRIM1-DT, CRIM1, EIF2AK2,
DHX57, MORN2, SLC8A1, LOC101929667, COX7A2L, RN7SL414P, BCYRN1, STON1-GTF2A1L, NRXN1, ENSG00000227799, PPIAP63, ENSG00000212978, DEMA1, AC107081.4, EHBP1, RPS20P9, LINC02831, RNU6-1216P, RNA5SP96, FBXO41, ENSG00000287250, AC073263.1, TLX2, SEMA4F, MRPL19,
ENSG00000186854, TMEM150A, ENSG00000203363, CENPNP1, AC133644.2, CNNM3, ENSG00000289135, ANKRD36B, INPP4A, CRACDL, ENSG00000230140, RNF149, MIR5696, LOC105373514, ENSG00000289167, AC007278.1, ENSG00000259863, ENSG00000236255, INHBB, GLI2, ENSG00000270798, ENSG00000286481, LINC02572, ENSG00000286957, MGAT5,
LCT-AS1, EPC2, AC104777.1, CD302, AC009961.4, LINC01806, DPP4, CERS6, BBS5, ENSG00000251569, METTL5, ENSG00000232555, PDK1, ENSG00000225205, ENSG00000280414, MIR1245A, MIR1245B, ENSG00000290905, CFLAR-AS1, ICA1L, AC007679.1, ENSG00000227946, AC007879.3, MAP2, CPS1,
AC072062.1, SMARCAL1, ENSG00000235042, AC021016.3, USP37, CNOT9, PLCD4, SPEG, RNF228, ENSG00000278083, ENSG00000224826, CUL3, SCYGR2, ENSG00000279964, RNU6-268P, ENSG00000235013, AC017104.3, NGEF, UGT1A7, ENSG00000280744, MIR4440, GPC1, KIF1A, ENSG00000235151, C20orf96,
TBC1D20, SIRPB2, CPXM1, ITPA, ENSG00000289494, ATRN, SPEF1, SPTLC3, KIZ, CST3, ZNF341, LOC124904890, MMP24, ADIG, ENSG00000289012, AL049812.2, ADA, TP53TG5, WFDC10A, SPATA25, ENSG00000289848, ENSG00000224565, CYP24A1, PFDN4, AL109806.2,
MIR298, ENSG00000225806, GATA5, LINC00659, MIR124-3, LOC102724023, RNA5SP490, ENSG00000289939, IFNGR2, RNU6-992P, AP000697.1, AP001437.1, AP001437.2, ERG, ENSG00000289404, LOC105372802, AF064860.1, LOC124900473, AATBC, AIRE, ENSG00000230061, KRTAP10-4, PICSAR, COL6A2, ENSG00000227438,
BID, CLTCL1, ENSG00000287146, GNB1L, AC007663.4, BCRP2, AP000553.3, RNA5SP493, PPM1F, ENSG00000224086, IGLV3-32, IGLV3-21, SLC2A11, AP000350.5, SUSD2, GGT5, MN1, ENSG00000289846, LIF-AS1, LIF, LIF-AS2, MIR3200, RFPL3, ENSG00000289873, APOL6,
Z95114.4, RAC2, ELFN2, CARD10, TPTEP2-CSNK1E, NPTXR, LOC101927202, AL031590.1, TAB1, GRAP2, SMIM45, SLC25A5P1, NAGA, Z99716.2, LINC01315, BIK, SAMM50, LINC00229, TAFA5, ZBED4, ALG12, CRELD2, AC090044.1, IL17RE, PRRT3,
SLC6A1-AS1, MKRN2OS, ENSG00000223398, ENSG00000289420, STAC, CDCP1, ENSG00000232455, ENSG00000226933, LRRC2, KLHL18, ELP6, MIR1226, PFKFB4, RBM6, RBM5-AS1, RNA5SP131, AC096920.1, ABHD14A-ACY1, ABHD14A, SNORD19, ENSG00000252787, ENSG00000280904, SNORD69, CACNA1D, IL17RD,
AC137936.1, GPR27, ENSG00000285708, UBE2Q2P9, CADM2, AC021660.4, CPOX, DCBLD2, MYH15, MIR567, LINC00901, ENSG00000274732, LINC03051, CSTA, KPNA1, LOC107984000, SEMA5B, CHST13, RAB43, ENSG00000251614, AC010207.1, PPP2R3A, PXYLP1, HLTF, HLTF-AS1,
ARHGEF26, ARHGEF26-AS1, LOC105374171, GMPS, SCHIP1, AC112770.1, AC069243.1, MECOM-AS1, ENSG00000289233, AC007953.1, LOC105374235, KLHL24, YEATS2, MAP6D1, ABCC5-AS1, AC131235.3, EIF2B5, SNORD66, ENSG00000223803, CLDN1, PLAAT1, LINC02028, AC117469.1, ENSG00000271483, ENSG00000288979,
APOD, RNU6-910P, ENSG00000232065, NRROS, ENSG00000288990, RNU6-646P, PIGZ, NICOL1, ADRA2C, FGFBP1, MIR218-1, TBC1D19, LOC124900179, AC097480.1, APBB2, ENSG00000251105, EXOC1, MRPL22P1, CSN3, AC093677.2, ENSG00000229717, CCDC158, SEPTIN11, AC112253.1, RASGEF1B,
TIGD2, ATOH1, RNU6-119P, LOC124900774, ENSG00000248394, TMEM131L, MTND1P22, PDGFC, GLRB, SH3RF1, AC116616.1, GLRA3, VEGFC, NEIL3, LINC01093, AHRR, AC116351.2, ENSG00000271119, ENSG00000291055, IRX4, AC091932.1, ENSG00000248145, RETREG1, ENSG00000243538, AC113370.1,
RNU6-760P, AC034223.1, ADAMTS12, AMACR, ENSG00000289791, ENSG00000290548, EGFLAM-AS1, PTGER4, ENSG00000289540, PARP8, CDC20B, MIR449C, MIER3, ACTBL2, LOC105379003, MIR4804, LINC01332, HMGB1P35, ENSG00000249372, AP3B1, RASGRF2, ENSG00000251450, POLR3G, MBLAC2, AC093281.2,
ARRDC3, AC008522.1, PDZPH1P, EFNA5, AC010395.1, AK3P4, LOC124901189, ENSG00000249421, CHSY3, ENSG00000249312, ENSG00000250564, LINC02900, NPY6R, REEP2, MATR3, SLC23A1, PCDHGC3, PCDHGC5, FCHSD1, JAKMIP2-AS1, PCYOX1L, ENSG00000253618, MIR145, TNIP1, ENSG00000289970,
ANXA6, AC008641.1, RNA5SP197, SLU7, LOC102546299, LOC100128059, OR1X1P, AC106795.5, ZNF879, ZNF354C, EXOC2, ENSG00000271727, ENSG00000288840, SLC22A23, AL162718.3, KU-MEL-3, ENSG00000290062, MCUR1, STMND1, RBM24, ENSG00000287559, ENSG00000288812, SOX4, MRS2, H3C4,
AL021918.3, AL009179.3, ZKSCAN8, ENSG00000287279, TRIM27, TMEM183AP1, ENSG00000288805, DDR1, SFTA2, ENSG00000233529, HLA-C, ENSG00000288813, ENSG00000228432, HLA-B, AL671883.3, LY6G5C, VARS1, SNORD48, SNORD52, HLA-DPB2, ENSG00000291111, SYNGAP1, ZBTB9, ENSG00000274259, AL122034.1,
RNF8, TSPO2, ENSG00000220614, DLK2, ENSG00000271857, C6orf141, ENSG00000146147, MIR30A, KCNQ5, ENSG00000285844, COX7A2, LCAL1, ELOVL4, LOC124901351, UBE3D, PKMP3, ENSG00000280277, ANKRD6, CCNC, SOBP, CCDC162P, ENSG00000289925, ENSG00000289198, TRAPPC3L, CALHM5,
KPNA5, RNU4-35P, TMEM200A, EPB41L2, MIR548AJ1, ENSG00000236703, LOC124901407, TXLNB, RAET1G, LOC115308161, SRP72P2, SYTL3, OSTCP1, WTAP, PACRG-AS1, DKFZp451B082, ENSG00000270419, AL356123.1, LINC01558, TBP, LOC105375118, MAD1L1, ENSG00000230914, RN7SKP130, FOXK1,
ENSG00000287541, TNRC18, ENSG00000290091, RAC1, ENSG00000290835, ENSG00000233108, ENSG00000223866, HYCC1, ENSG00000227436, SPMIP4, HOXA7, AC004080.2, PRR15, ENSG00000223813, AC007285.2, ZNRF2, ELMO1, TRGV11, CCM2, NACAD, AC004869.2, TNS3, LINC02902, ZPBP, ENSG00000287521,
DDC, RNU6-912P, CT66, NSUN5, ENSG00000242073, CCL26, DTX2, ELAPOR2, AKAP9, ANKIB1, KRIT1, ENSG00000285953, ENSG00000289027, ENSG00000278819, PON2, PDK4, TAC1, BRI3, COPS6, RPL7P60, STAG3L5P, ENSG00000184414, ENSG00000289886, ENSG00000252824, ENSG00000290830,
ENSG00000279482, DPY19L2P2, ENSG00000242154, RNU6-1322P, EFCAB10, TFEC, ST7-AS2, MTND4P6, MTCYBP6, CPED1, IQUB, FSCN3, LRRC4, ENSG00000280828, CCDC136, IRF5, AKR1B1, ATP6V0A4, MKRN1, AGK, AGK-DT, ENSG00000239944, EPHA1-AS1, ENSG00000290816, RNU7-20P,
RNY3, ZNF212, ENSG00000289052, ENSG00000217825, SHH, LOC389602, SOX7, PCM1, LOC105379311, HR, HRURF, ENSG00000285881, LOC105379321, NKX3-1, EBF2, SCARA3, ZNF395, FZD3, AC131254.2, ADGRA2, VDAC3, CHRNB3, AC103843.1, RNF170, HOOK3,
MIR4469, ENSG00000253186, LOC100420532, LYPLA1, XKR4, AC018607.1, RNU6-596P, ENSG00000253623, MYBL1, SULF1, DSTNP3, RNU7-174P, ZFAND1, AC090572.3, AC037450.1, ENSG00000275103, TP53INP1, ERICH5, NIPAL2, ENSG00000278914, AC018442.2, LOC124901990, AC012213.2, SQLE, SQLE-DT,
CASC11, ENSG00000278324, ENSG00000225259, NAPRT, ENSG00000279605, GFUS, HGH1, AL158832.1, AL161725.2, ENSG00000228322, PTPRD, AL391834.2, MIR31HG, MTAP, ENSG00000264545, LINC01239, PRSS3, FAM221B, ENSG00000285645, HRCT1, CCIN, EXOSC3, ENSG00000278077, ENSG00000288225, CNTNAP3C,
MAMDC2-AS1, AL135924.2, ALDH1A1, C9orf40, ENSG00000203321, GNAQ, TLE1, TLE1-DT, ENSG00000273806, IDNK, LINC02872, MIR4289, ROR2, ANKRD19P, LOC101929748, ENSG00000288271, ZNF484, HABP4, STX17, ENSG00000255145, TEX10, TMEFF1, AL359182.1, ENSG00000234323, SHOC1,
PDCD2P1, CUTALP, GSN-AS1, STOM, LOC102723324, OR1J1, STRBP, DENND1A, SCAI, MAPKAP1, DPM2, ENSG00000234705, TBC1D13, AL353803.4, FAM78A, PPP1R26, LINC01502, PAEPP1, ENSG00000290889, MIR4673, LINC01451, AGPAT2, LCN8, ENSG00000198454, AL807752.3,
CYSRT1, BX255925.4, P2RY8, BX842570.1, RNA5SP499, CA5B, MBTPS2, ZFX, ZFX-AS1, RPGR, TSPAN7, MIR1587, DUSP21, ARAF, ENSG00000289890, CFP, EBP, ENSG00000286268, KCND1, CCDC120, NUDT11, FAM120C, PFKFB1, SPIN3, HEPH,
NALF2, CXorf65, ENSG00000224208, APOOL, BEX4, TCEAL4, ENSG00000288597, SLC25A43, PLAC1, SMIM10, ENSG00000231513, MIR505, MTMR1, ENSG00000063587, BCAP31, SRPK3, MECP2, AC245140.1, UBL4A, MPP1, SPRY3, ENSG00000290841, ZFY, ENSG00000290385, FAM87B,
ENSG00000290784, AL645608.1, C1orf159, CCNL2, ENSG00000238164, ENSG00000229519, RNU1-8P, AL358876.2, MIR34A, ENSG00000289914, CASZ1, NPPB, RNU5E-4P, LINC02766, SLC25A34, TMEM82, ENSG00000224459, ENSG00000290096, TMCO4, RAP1GAP, MYOM3, IFNLR1, GRHL3, LINC02800, ENSG00000252190,
LOC124900433, CRYBG2, MAP3K6, ENSG00000238231, LOC400748, EEF1A1P46, AL354919.1, CCDC28B, FAM167B, LCK, GJB3, LOC100128093, RHBDL2, BMP8A, RNU7-121P, MYCL-AS1, SMAP2, AL031985.3, SLFNL1, HIVEP3, PTPRF, ENSG00000226499, AL604028.1, TSPAN1, RPL21P25,
ZYG11B, ENSG00000225632, SSBP3, AL353681.1, ENSG00000260971, TACSTD2, LINC02777, ENSG00000238242, AL357078.2, LEPROT, WLS, LINC03102, NEGR1, AL513166.1, MIGA1, RNA5SP21, ENSG00000233333, CLCA2, LOC105378831, RPAP2, GLMN, RN7SKP123, ABCA4, TLCD4, TLCD4-RWDD3,
AL683887.1, PTBP2, SNX7, ENSG00000280040, PRMT6, ENSG00000289612, ENSG00000227832, CELSR2, GSTM4, CD53, ENSG00000234020, RHOC, SYT6, LOC124904669, MIR320B1, NOTCH2P1, NOTCH2, AC244453.2, NOTCH2NLA, AC241644.3, ENSG00000274020, ENSG00000280649, ENSG00000285062, CERS2, RN7SL444P,
PI4KB, AL391069.3, LCEP1, KPRP, SPRR1B, S100A14, AL513523.3, AL162591.2, PYGO2, ENSG00000271380, ZBTB7B, DCST1-AS1, ADAM15, MTX1LP, ENSG00000223503, AL353807.2, NAXE, AL365181.4, LINC02772, ENSG00000286073, CADM3, ENSG00000289484, OR10J6P, IGSF9, SLAMF9,
PEX19, ITLN1, FCER1G, MIR5187, HSPA7, OLFML2B, NOS1AP, MIR3658, STYXL2, TNFSF4, ENSG00000231378, ENSG00000270575, ENSG00000273062, ENSG00000232750, KIAA1614, GLUL, RGS16, SHCBP1L, SMG7, ENSG00000285847, LINC01036, LHX9, ENSG00000290125, TNNT2, ENSG00000286600,
PTPN7, BTG2-DT, ENSG00000229652, SLC41A1, ENSG00000286619, IL10, LINC00467, ENSG00000287033, SLC30A1, PPP2R5A, PROX1, PROX1-AS1, ENSG00000228536, ENSG00000228437, RNU6-1248P, RNU6-1008P, EPHX1, LEFTY1, LOC105373289, LINC01354, TOMM20, LOC105373223, AL359764.3, TUBB8P6, ENSG00000272865,
LINC02774, ENSG00000225401, AL390728.5, LINC00200, U8, ENSG00000288922, LOC107984202, ENSG00000270811, LOC105376429, FAM171A1, VIM-AS1, ST8SIA6-AS1, ST8SIA6, COMMD3, COMMD3-BMI1, SPAG6, AL513128.3, ENSG00000290014, ENSG00000288874, HMGB1P7, AL158834.2, EPC1-AS1, ENSG00000228816, ENSG00000226808, ARHGAP22,
AL138760.1, ASAH2, AC022537.1, ENSG00000232115, IPMK, BICC1, TET1, AL596223.2, ENSG00000232734, TSPAN15, ASCC1, AC063962.1, AC018511.5, KCNMA1, LINC00856, AL133481.1, ENSG00000280134, AGAP11, CH25H, TLL2, MORN4, PI4K2A, MARVELD1, SCD, LBX1-AS1,
SUFU, RPS15AP29, TAF5, CFAP43, AL360182.2, ADRA2A, ENSG00000288938, ENSG00000234393, ENSG00000273904, ENSG00000230165, GFRA1, RNU6-1090P, VAX1, MIR3663, AL139407.1, AC025947.1, CTBP2, FP565171.1, LRRC27, ENSG00000289039, ENSG00000289633, ADGRA1, ENSG00000256925, ADAM8, ECHS1,
LRRC56, MIR210, MIR210HG, CEND1, AP006623.1, IFITM10, ENSG00000230834, IGF2, ASCL2, ART5, RNU7-50P, TRIM22, LINC02683, CALCB, CALCP, PLEKHA7, LDHC, ENSG00000256282, ZDHHC13, LGR4, ENSG00000242353, FBXO3, ENSG00000255109, AC068205.1, AC018716.2,
MIR3160-1, MIR3160-2, F2, ENSG00000274150, ENSG00000254979, BTBD18, RNU6-933P, AP002793.1, ENSG00000289194, SCGB1D2, MIR6514, PLAAT4, ENSG00000256280, AP003774.1, NRXN2, TM7SF2, AP003068.1, LOC105369344, DPF2, FAM89B, EHBP1L1, ENSG00000289339, KCNK7, CFL1, CTSW,
TMEM151A, PELI3, RBM4, RHOD, AP003419.2, RN7SKP239, MYEOV, ENSG00000248903, NUMA1-AS1, INPPL1, ARHGEF17-AS1, ENSG00000256448, LOC100421622, ENSG00000256098, AP001972.4, ENSG00000279117, RPS3, SNORD15A, SNORD15B, MAP6, AP003119.1, B3GNT6, MYO7A, GDPD4, AQP11,
TENM4, NOX4, FAT3, DEUP1, SNORD5, SNORA40, RPL21P96, ENSG00000255221, ENSG00000290797, AP003027.1, ZBTB16, NXPE2, AP000997.3, CEP164, AP000892.1, FXYD6, AP001267.2, CXCR5, C1QTNF5, LOC107984399, RNU6-592P, CLMP, OR8F1P, OR8G2P, OR8G7P,
NRGN, MIR8052, LINC02873, AC005343.1, FKBP4, AC125807.2, AC005908.2, TNFRSF1A, TAPBPL, U47924.3, MIR141, APOBEC1, FAM66C, FAM90A1, ALG1L10P, A2M, AC009533.3, AC009533.4, AC091814.1, ENSG00000255958, DERA, ENSG00000256879, SLCO1B3, SLCO1B3-SLCO1B7, BMAL2,
REP15, ENSG00000233381, PKP2, ARID2, AMIGO2, PCED1B, AC074029.3, WNT10B, RHEBL1, ENSG00000258104, SLC4A8, TAMALIN, ENSG00000241146, TNS2, ESPL1, HOXC11, HOTAIR, HOXC-AS1, ENSG00000273046, ENSG00000250432, ENSG00000289154, NFE2, MIR148B, MUCL1, DGKA
